# positive regulation of signal transduction

Organism: Xenopus laevis
Source: Gene Ontology annotations
Aspect: biological process
Evidence codes: IEA electronic annotation

Any process that activates or increases the frequency, rate or extent of signal transduction.

Genes annotated directly: acts upstream of or within, IEA (14):
- adam17.L (ADAM metallopeptidase domain 17 L homeolog)
- adam17.S (ADAM metallopeptidase domain 17 S homeolog)
- axl.L (AXL receptor tyrosine kinase L homeolog)
- axl.S (AXL receptor tyrosine kinase S homeolog)
- dll1.L (delta-like 1 L homeolog)
- dll1.S (delta-like 1 S homeolog)
- ikbke.S (inhibitor of nuclear factor kappa B kinase subunit epsilon S homeolog)
- irs1.S (insulin receptor substrate 1 S homeolog)
- lims1.L (LIM-type zinc finger domains 1 L homeolog)
- lims1.S (LIM-type zinc finger domains 1 S homeolog)
- ptk2b.S (protein tyrosine kinase 2 beta S homeolog)
- sbno1.S (strawberry notch homolog 1 S homeolog)
- vps35.L (VPS35 retromer complex component L homeolog)
- vps35.S (VPS35 retromer complex component S homeolog)

Further genes annotated to more specific terms (180):
lamtor4.S, mak.L, lats2.L, fgf1.L, sulf1.L, tmem74b.S, rela.L, wdr24.L, traf5.L, ltbr.L, extl3.S, rell1.S, ern1.S, tnfsf10.L, gadd45g.L, ripk1.L, eda2r.L, ctnnb1.S, efna1.S, brd4.L, fgf8.L, zranb1.L, pik3cg.S, gdf6.L, wls.S,
crkl.S, fzd4.S, ern2.S, jak2.L, klhl22.S, spring1.L, sulf2.L, rraga.S, cd81.L, terf2ip.L, lamtor2.S, map3k7.L, axin1.L, sulf2.S, ikbke.L, spdyc.L, lamtor1.S, abl1.S, lurap1.L, traf2.L, spring1.S, ripk2.L, wnt5b.S, nlk.2.S, shh.L,
MGC145330.L, ern1.L, tnfsf10l.L, lpar1.L, hhex.L, mtdh.L, wnt11.S, rragc.S, fbxw7.S, tifa.L, akt1.S, cdon.L, edar.S, ndc80.S, zranb1.S, gapdh.S, map3k10.L, bid.S, hwa.L, gpr37l1.S, wls.L, pik3r5.S, eef1e1.L, mtdh.S, lgr5.L,
rragd.S, lgr4.S, ripk2.S, rragd.L, taok3.L, ulk3.L, spdyc.S, map2k7.L, trim32.L, tifa.S, fbxl15.L, tlr3.L, garem1.S, tradd.L, edar.L, lats2.S, xiap.L, gpr37.L, bambi.S, rwdd3.L, tab1.L, elapor2.L, flcn.S, casr.S, pde8a.L,
wnt11b.L, cibar1.L, shoc2.S, rell2.L, tlr7.L, fbxw7.L, tpr.S, tnfsf10.S, rnf146.S, rspo1.L, lamtor3.L, armc9.L, myd88.S, mid1.L, sulf1.S, inhbb.L, fkbp1a.L, brcc3.L, seh1l.S, fgf9.S, tab1.S, map2k7.S, plcg2.L, seh1l.L, tnfrsf19.L,
cartptl.S, lpar1.S, lamtor3l.L, tnfrsf19.S, MGC145330.S, pde8a.S, zic1.S, cartpt.L, taok1.L, gpr137b.L, cartptl.L, eda.L, irak1bp1.S, klhl22.L, taok1.S, mapk8.L, tbk1.L, bambi.L, rell1.L, meis3.S, lamtor5.S, gadd45g.S, sh3rf1.S, rspo3.L, eda.S,
rraga.L, mul1.L, pik3r1.S, brd4.S, hcst.S, smurf2.S, myd88.L, slc15a4.L, ern2.L, map3k7.S, lamtor2.L, rspo1.S, vangl2.L, traf4.L, grm5.S, cibar1.S, abra.L, taok2.L, meis3.L, zeb2.S, extl3.L, crkl.L, gpr37.S, smurf1.L, garem1.L,
efna1.L, txndc15.L, abra.S, lurap1.S, znf423.L

Identifier: GO:0009967
Synonyms: up regulation of signal transduction; up-regulation of signal transduction; upregulation of signal transduction
Parent terms: is a regulation of signal transduction; is a positive regulation of cell communication; is a positive regulation of signaling; is a positive regulation of response to stimulus
Regulates: positively regulates signal transduction
Child terms with annotated genes: positive regulation of Wnt signaling pathway (25); positive regulation of vascular endothelial growth factor receptor signaling pathway (1); positive regulation of fibroblast growth factor receptor signaling pathway (2); positive regulation of smoothened signaling pathway (10); positive regulation of pattern recognition receptor signaling pathway (5); positive regulation of transmembrane receptor protein serine/threonine kinase signaling pathway (6); positive regulation of intracellular signal transduction (138); positive regulation of receptor signaling pathway via STAT (2); positive regulation of apoptotic signaling pathway (6)
